Set: H3K9ac_Adipose Nuclei
Species: Homo sapiens
Database: Harmonizome dataset Roadmap Epigenomics Histone Modification Site Profiles
Set type: histone modification site profile
Association: gene-histone modification site profile associations by modification of histone near gene in cell or tissue
Measurement: histone DNA-binding by ChIP-seq

Genes (2009):
VOPP1 SERPINA5 ARIH1 NIM1K ZFP64 LARP6 FMO4 NDUFS5 KIF6 CDKN3 ITPKA C8orf48 POU3F2 SLC44A3 CHN2 PMS2P1 SLC25A27 ZGRF1 ATAD3A ZNF600 DPY19L2 CPXM2 ANKHD1-EIF4EBP3 CDC37 SHC2
CDK19 INAFM1 ZRANB3 BLM NUFIP1 SPAG5 ZNF235 ZNF703 HOGA1 PKP2 CMPK1 POLK OPHN1 PDIA5 FLJ36777 SNORA63 CENPL SCD5 ZNF497 CHD1L LOC728752 FAM135A CEP41 ZNF799 KIAA1958
RSPH1 SERP1 ZP3 ANKS1B LMTK1 ABHD17C SNORA68 MLF1 SLC25A11 KHDC1 LYPD5 FAM168B SNX8 GREM2 IFT172 IRAK3 POLE ZFPM1 DYNLRB2 DEF8 ATP8B2 HBP1 PTGR3 GTPBP4 PDCD11
ZFP37 NRF1 HLA-H WNT11 RCC1L STAU2 TOR1B ADGRG6 DCAF6 BCDIN3D RASSF10 LINC00189 RMC1 SNX13 IPMK SPSB1 SIRT1 PIK3R5 ZNRF2P2 BMPR1A CASC15 BMPER PHF20 RAB4B-EGLN2 C2orf42
LOC100289561 KYAT3 INF2 FKBP1B HAGH PLAG1 HSD11B1L ZNF613 TGFA TTC24 CSTF3 FAM171B UNQ6494 ABCA5 DKC1 MIR2861 FSBP CTSS MYO9A MIR639 IGFBP3 AP1G1 C11ORF48 TPBG TUG1
MAPKAPK5 IL12RB2 QTRT1 SLC16A2 PRMT7 SNRPF DYNLT5 DENND1B IFT57 ZNF418 HAR1B NUP35 MACROD2 NEXN EMC10 RORA SELENOO HDHD2 DLGAP5 ZNF875 ZNF510 IFT70A POLD3 AIG1 CLIP1
FBXO25 MXRA7 RNF103-CHMP3 METTL2A MIR4741 GET4 LOC399815 MRPS16 ZNF559-ZNF177 AMOT CYB5R2 RTN1 SCAP BORA NME1-NME2 SDHAP2 BCO1 GET1 PTGER2 IGSF3 SNORA33 OGFRL1 ZNF271P VCF2 MIR4257
MIR4482 TRMT112 EMX2 RFTN2 HERC5 ATP10D LOC100507346 KBTBD3 SRSF6 MSR1 SDK1 NKRF SNORD50B SEMA3E TMEM160 LINC01600 ZDHHC23 CPSF2 RAI2 GNAL LMF2 MESTIT1 P2RX4 FRMD3 ANO5
NUP54 DSCC1 ZNF793 TUBB6 PIWIL2 DLEU2 ITGAV FUCA2 ATP5MK ATG4A SPHK1 PRSS36 UROS CDIPT CIT ZNF112 MIR3677 RNU6ATAC LOC728819 ZNF772 EBP MIR196B TBC1D19 DEMA1 QNG1
TSPAN31 SLC71A1 CMAHP ACSL4 SPAG5-AS1 MID2 APPL1 SIRT5 CECR7 AGO2 ZNF26 RHO SLC31A1 TMA16 ZNF204P TBC1D8B ASB13 HS3ST3B1 TCF12 DMRT3 RSPO3 ALG3 MAP6 QRFP IL20RA
CDKL5 LDAH DCAF15 ZNF546 MTA2 ST20-MTHFS C5orf22 CA11 MTHFD1L ZNF845 OXR1 ALPK1 RABIF ZNF808 NOLC1 MYCBP DDX59 ADAM22 ODAD2 TMEM67 AMBRA1 SHC3 RASAL3 INPP5B SLC25A23
DIPK1B ABLIM2 ID2 OSBPL6 INPP4A ULBP1 IRF1 RABL2B GORAB COX17 SGCE KCTD17 TXNRD2 ETAA1 ZNF502 ETV3 C11orf52 SGSM1 MYOG ARID3A KCNH1 MIR26A1 JMJD1C PATJ IL22RA1
FMN1 ZNF41 CCNG2 LOC113230 LOC644554 B4GALT2 LRRN4CL ELMOD2 DANCR TRIM7 SNU13 TBKBP1 NME1 MLH3 CIMIP6 DDX11 TRIM44 AASDHPPT SMG1 PECAM1 NVL COPS2 ZNF470 GDE1 PPM1D
TMEM154 GGT5 MIPEP EXO5 IL36R UBE2I IFIH1 DPY19L3 SYCP2L NUDT6 FIP1L1 LOC100131564 SULT1C4 LARP7 BAD HMGCR CLCN4 SPRYD7 DHX40 MIR4453HG DYNLT1 CEP43 MOB2 NIPA2 RAMAC
MICAL3 EHMT1 CENATAC WFS1 HSDL1 PLIN5 ECI2 ZDHHC6 CBX3P2 BRME1 TRIM21 ERO1B UBFD1 KATNAL2 ZNF615 HERC6 SSR2 TMEM268 ZNF816-ZNF321P ZNF263 RGS17 ADORA2B CERS2 ZNF425 ZNF578
SYNJ1 GPSM1 CIMAP3 ZBTB7C ARL5C B3GNT7 HMG20B LNX2 DOK5 TIGD4 RAVER2 ADCY9 CITED1 SNORD19 CXCL1 ADGRA3 PXDN H1-2 TMEM240 HCG25 HGF AFG2A AP4E1 TXNDC12 SGK2
SF3B5 KLHDC8A ZNF566 SNORA17A HTATIP2 NEK5 ZNF815P ESCO1 RAB3C KIF20B VPS37C POLR2J3 LOC339529 MARVELD2 VPS54 LOC100506314 UBE2S FOXD2 RNF112 TNKS ZNF285 ATG13 INGX EVC2 AFAP1
LOC441666 BPNT1 C8orf44 KDM5B SDHAP1 SHLD1 TUSC1 HDAC8 NDUFA12 PREP ZFP69B RPL10 TMOD4 ZNF780B CACTIN-AS1 LOC643339 SNORD45B SPIDR EPC2 LOC647323 AADAT MIR3658 ENTPD3 SKIDA1 PIR
PSMA5 RPS4X CCDC112 KLHL42 TTC21B FKBP15 JMJD7-PLA2G4B DNAL4 NID2 SNORA26 NUDT4 MIR148A NDUFB11 SEMA4D DTX1 EIF3K UBE2R2 ARHGEF12 PSEN1 MNS1 ARFIP1 LETMD1 NFYA SOX7 THG1L
ZYX MRPL9 TBC1D8 RADX PRKAR1B DEPDC1B MIR4469 CDC25A RCHY1 SP110 HSD17B7P2 NUDT15 SLC35B2 PDLIM3 TMEM123 TSEN34 PRELID1 APBA3 UPP1 ATAD1 MIR4304 CCDC171 UCK2 UCK1 FXYD6
CCN3 MAP3K9 SMTN TFIP11 JAK3 ZNF518B FAM86C2P PTGDR MFSD6 FBXL19 CHN1 ADAM32 THAP12 LARS2 OGFOD3 CUL1 GPX8 LY75 BMPR2 HTR7 EXOC3L1 ZNF223 SBK1 KIAA1549 LOC100129046
SLFN11 COL19A1 PPID MIR3153 CHRNA10 LRIF1 ZFC3H1 PPIF PUS10 RPF2 LOC284632 MRPL50 ABHD12 PDCD2L ZBTB20 C16orf89 WDR24 JMJD7 NCOR1 JKAMP ZNF252P-AS1 RAD9B EIF5 MIR4784 PGAP3
CERK ZFTA LOC643770 LOC642236 ZNF142 TEX2 LOC389705 UBXN7 CPVL HELB ST7-AS1 PIMREG ZNF181 FN3K WNT9A TBC1D32 MGST2 TTLL7 HIGD2B TYMSOS RRN3 LINC00652 FANCA MRPL22 CABCOCO1
RBBP8 ARHGEF28 FBXO48 IRX2-DT MIR4743 CTXN1 PRDX4 VAMP7 MOXD1 FTCDNL1 PGGHG OR51E1 GLS HCK HACD1 LINC00092 COQ7 NIPAL3 HLCS GSK3B TRPC3 MATN2 PRTFDC1 KCMF1 TTPAL
ZCCHC9 ZNF630 FAM3C CA13 CPS1 POLR2A TRIM23 GRAMD1C CCNB2 RPL13 HPRT1 ATP5MG SYCP1 HOXD9 CHAC2 BICD1 KIF19 ZCCHC3 CACNB1 TRIM45 MIER2 TTC27 ENOX1 RNASEH2C NFATC2
SFSWAP CACNA2D1 C1QTNF2 TXLNA PYCR1 COMT SOWAHD RANBP9 PID1 APLF ALDH1B1 ACTL10 WASF2 PLA1A NUSAP1 MED30 USP8 KCNJ5 PMEL SNX4 LOC100133091 RTL8A MPHOSPH10 FLJ45513 SLC9B1
SLC25A5-AS1 THNSL1 PSD3 SRFBP1 AHCYL2 TSSC4 GIPC1 ZNF230 SLC35F2 ATM OTOS CCDC169 SHANK3 WFDC3 MTA3 CIBAR1 PURG HARBI1 PRKAA2 COMMD2 L3MBTL2 GLIPR1L2 ZNF528 RSAD1 ZC3H8
ZNF134 GARIN5A GTF2F2 UGGT2 LOC646938 DBN1 AFTPH ERN1 SAT1 RNF167 CDKL1 TSPAN5 FUT4 IMPA2 RTEL1 C10orf88 TMTC3 DYNC2I2 THAP6 PRKD1 AKR7A3 IPO7 BIK BMI1 WASHC2C
SLF2 LOC100505715 ZNF18 FANCI LOC100134868 SNX7 ARFGEF3 ZNF527 WHAMMP3 ENGASE ZNF660 ERBB3 FBXL13 PIGK FJX1 ZNF174 ETNPPL SLC25A43 MRPS35 ZNF853 HYKK CMYA5 MELTF NMNAT3 POLR1G
GCA TMEM184C MBTPS2 TECR DYNLL1 TICRR FBXL9P ZNF345 SLC25A14 ASPM FKTN THBS2 POLR1D ZNF321P ZCCHC8 WDR93 CYB5R1 NHLRC2 ACADSB APOBEC3C PRPF40B ZFAND4 BTC RGPD5 PRKCQ
TSC22D4 TNFSF8 ITCH HSPA13 TPMT PPFIBP1 RPL9 RBBP6 RPS6KA5 INSR SNORD50A CTC1 ZNF677 SMIM8 ARTN EIF2S3 ZKSCAN7 CD8A GRPEL1 UBQLN4 LINC02872 SMPD4 ASH1L P3H4 SLC25A12
ZNF92 TUBG1 SLC2A1 TMEM14B AS3MT PPP1R7 ZNF286A CDC42EP1 HGSNAT MB RNF32 MATN3 LYSMD2 ADGB ZNF571 VRK2 MOSPD1 MIR324 CCDC13 TUBA1B C10orf95 ZNF761 ERI2 GPATCH2 COMMD6
NTPCR NOVA2 EPB41L2 NETO2 BEST4 ADPRH NFKBIZ ZNF529 KNL1 E2F3 TTC36 TTC14 MTRF1 PAFAH2 MSH2 P4HA1 KIF11 PLD1 PLEKHM1P1 ADD2 INPP4B ZNF530 EPHX4 AK7 ESYT2
BRICD5 NT5C3B PHTF1 ARHGEF10L ZNF749 ASPA IDO1 GMNC ZNF846 EDEM3 LOC389765 SRM PKD2L2 KREMEN1 TACC1 TANK ANKRD36B ZNF300P1 AMDHD1 MCM5 ARAF TBC1D9 SLC30A6 SLC9B2 ZNF503-AS2
HOXB9 MCMBP HSD3B7 FAM86FP ERBIN TBC1D2 SCAMP1 ANKRD29 OGFR YEATS2 TLR6 LOC441242 ARHGAP11A ZNF833P MIR99B PBLD PCMTD1 NR2F6 COMMD8 H3-3B ZNF14 CHRNA5 GPRC5A S1PR4 TOR2A
ZC4H2 VEGFA EEF2 SHFL FGD3 RNF125 BEND3 XXYLT1 GPALPP1 MYEF2 DHX30 MPLKIP ERMAP TUSC3 CSTF2 TEKT3 STK17A EARS2 RAB4B LINC00482 NKX3-1 MAK16 FAM47E-STBD1 MICOS13 FBLN7
MBOAT2 TCEAL4 DDHD2 LRRC28 ZNF284 ACCS BLOC1S2 LSP1 ZNF211 LOC100270746 SRP54 LINS1 FEM1A IL1RAP PAXBP1 POU2AF3 SUGT1P3 HSPA4 RPP38-DT BLTP3A THSD7A ZNF726 PLXNB1 ZFP90 EGR3
TTC29 DCLRE1A NCBP3 NUDT16L2P FBXL18 PHF13 GFUS DUSP1 LINC00265 FAM20C TDP1 RUFY1 ZNF140 HDAC9 GNB1 EZH2 ATOH7 CHFR SNORD124 SCYL3 FZD8 PCDH7 GATB CEP126 ZNF562
TMEM97 SNORA62 RANBP6 THAP2 CDCA7L OCLN CDKL2 ADAMTS3 NRARP TMEM204 ROPN1L ABCG2 ZNF10 XRN2 RABL6 MAPK9 RTL6 LOC100630923 PTP4A1 EXPH5 SNTA1 PLVAP MBD5 UBE2K POM121L2
PIK3R3 INPP1 SIN3B SNORA61 PRMT3 C3AR1 PTGS2 CSNK1G1 ANKRD31 SS18L2 TXN RGPD8 LOC646762 MRPL45 BEX4 CD99P1 LOXL3 CCT6A2P BBS7 C18orf32 ASNS C5orf63 ANXA7 RNF157 KDM1B
TIMM44 ZNF17 INTS10 CEPT1 IDUA MIR424 SEPTIN6 VPS45 SCLT1 DHRS4L1 REEP4 KCNK6 PLXNA3 FAABTP LYSMD3 C1QTNF7 IGF2 ZNF585B KCNA3 SEMA3B SEMA3G FAHD1 ZNF582 SLC39A13 RPL24
SLX4 ATF6B TRMT10C ZNF780A H4C1 PXMP4 FILIP1 DCBLD1 QTMAN HMG20A TBCC LINC02210 RNLS PRKCG DEPDC1 KLHL26 DPY19L2P2 RPRM CFAP44 TANC1 NRIP3 ZNF492 FBXO21 GPRASP1 NUMBL
CCNA2 JARID2 DNAJA1 TMEM44 RNF220 UBQLN1 HLTF MTMR8 H2BC13 JHY ZNF461 SERPING1 BAX MCEE ZNF695 AGBL2 LRRN3 TRMT61A ST3GAL5 ZNF431 CFAP300 ZNF83 PRPF40A CC2D1A NDUFC1
ZNF25 NEIL1 NHLRC3 RIN3 TXLNB STYXL1 COMMD4 CBFA2T3 ZBTB4 RMND5B ZNF23 TMCC2 CYP4F12 MIR4449 PRXL2C TOP1MT ZNF620 TGFBR1 EEF2KMT ZFAND6 INPP5F TAGLN APLP2 MBOAT1 C4orf33
SNORA74A SSX2IP CPSF7 PTPN6 KCNJ2 FZD7 STAC ZSCAN32 TAF1B TMEM237 FAM151B CABIN1 CYSLTR1 SAP30BP GUSBP1 CDK1 FRK IRF9 METRN TGIF2 NUDT4B PRPF19 ZNF790 DMAC2L INSIG1
SNAP23 ZNRF2P1 WASHC2A DYNLT3 STIL VTI1A NOPCHAP1 HAX1 CRPPA FAM53A C22orf39 BTBD10 UQCC3 FAR1 MIRLET7I VPS26B CFDP1 FUBP3 ZNF274 TRPM2 CHURC1 AHCTF1 ZNF789 CHURC1-FNTB YME1L1
XYLT1 MIR1258 MARCHF8 NEMP1 CNOT4 H3C7 TMEM126B PCDHB2 PGAP2 SKIC3 CYB561A3 UBE4B OSBP2 ARHGAP45 ING5 ESPL1 CBR3 CCDC141 SNRPE CCDC174 LOC440434 TP53 NIPAL1 CHM ZXDB
THNSL2 MAGEH1 NT5DC3 DMRTA1 VPS33A CEP89 LINC03042 TMEM192 SYNC TCEAL9 SUZ12 RECQL5 NPAT CBX8 ZNF594 TXNDC16 NAALAD2 TIMM23 SNX14 ZNF229 DHRS13 ACADM LRRC1 NOS3 MIR4426
TTC8 RASSF7 RBMXL1 ZNF616 TAMM41 MAVS ZNF326 ZFPL1 LRRK2 ECT2L SETD5 CPD ACAT2 RHBDL2 PLEKHM2 ZNF358 ZNF443 PRAG1 LRRC41 FGFR2 CD79B OSBPL3 ZNF32 NQO1 CARD16
AFG3L1P RNF216 ERC1 ZNF460 MISO1 CARD19 EEA1 LOC100129034 PAM MYDGF PLA2G4F PCNX4 SLFN12L MALAT1 BTBD9 PTGFR NUDT13 DYNLT2B NAB1 MTIF2 ALDH6A1 PEBP1 SRSF9 ZNF300 CFAP36
PFN4 TAF7 PRIMPOL MYO10 EIF4A3 PAXIP1 UBR7 FAM86DP TCN2 LOC100272217 BRSK2 IRF7 DDX11L2 LOC285074 CXCR4 EIF2A SNORD100 LY75-CD302 TMTC2 CARMIL1 DSP CTSH MYH10 ZNF830 PCBD1
SNORD60 WIPF2 PKN2 GSTO2 CDK2 FAM50B GNGT2 S100A11 ZNF99 RTP4 MRNIP FCRL6 RPPH1 ATP6V1F ZC3HAV1L FKBP10 MRPL51 RFX3 GTF2H5 ARMC10 MINDY4 DIABLO CCDC180 PPIA H2BC3
LOC728613 XPNPEP1 NEO1 CAMK1 IFT70B PLEKHG1 FGF20 TTC17 SANBR ZNF829 KIAA1755 ZNF382 TMEM40 KDM6A FAM124B ELOVL3 TMSB15B GMPR FHIT CLEC11A TMEFF2 NAGK ZNF28 BLNK MIR503
C18ORF21 PMAIP1 SLU7 TLK2 ZCCHC10 GAK KIF21A MAT2A GPR157 PTPN4 ZNF568 ARID1B RAB24 MIR4777 POLR3D DR1 ZNF737 GLT8D2 WWTR1-AS1 C16orf96 KCTD5 TRIT1 GTF2F1 PRR25 CALML4
ZNF669 RCBTB1 RPS20 AIFM1 KCNMB4 CFAP206 NPC1L1 ASMT IKZF5 LOC148413 TRAPPC3 SMARCC1 ADGRF3 GDF10 MDH2 PCCB APOL6 EFR3B FHIP1A CIBAR1-DT SDHAF2 WDR17 ZFP28 SLC26A5 DOCK10
LOC220729 CDK9 TIMP1 THEM4 SPEN-AS1 GLIS3 PDSS2 NNT OAS3 SERHL2 LOC100499484 CENPF EEFSEC MIR2110 SPRED1 MAB21L4 LACTB SEMA6D ZNF260 MTUS1 UBE2D1 MAP3K21 IMPACT SMO ATRX
RIBC2 RELL1 SLC35E4 DNAJC28 ADCK1 KCNK13 TMCC3 BRMS1L HSPBAP1 DDX60L RCOR1 ZNF711 ITGAX PLAT WDR86 RFC4 MALT1 PGM2L1 ALDH4A1 DHODH ZNF454 DNTTIP1 JPH1 CTU1 PBX3
AGL LPAR2 LINC02817 IGSF8 MMAA CWF19L2 SHISA3 PRR15L CDC42SE2 IL7 PHKA1 PCDH10 SLC12A8 DDO PSME3IP1 ZFP82 RTEL1-TNFRSF6B TULP3 FBXO4 PTPN13 INSIG2 JAM3 LOC100630918 ZNF880 RBM10
PDPR RASSF8 C8orf44-SGK3 ECM2 DUT UBA52 TRNAU1AP PM20D2 SEPTIN7P2 METTL18 PITX3 ZNF561 DARS2 SACK1F ST20 CFAP418 GPHA2 DLEC1 ZNF354A CABLES2 ABCB6 ZNF286B WDR7 HCG4 NOXO1
NUP37 ALG6 HSPBP1 PPIH SZRD1 KGD4 FXYD6-FXYD2 METTL14 PCGF2 SNORD15B MGC2889 SMARCD3 SMIM13 CCDC169-SOHLH2 RBPMS2 RBCK1 POMZP3 MIR589 MIR4683 RNF180 MTMR1 SH3TC2 PFDN4 ZNF551 TMEM17
RNF217-AS1 TSPAN12 EBF2 FAM24B GSTA4 SLC35G2 ZNF155 SORD FAM24B-CUZD1 CATSPERG KLHL8 RBM12B-AS1 LOC644961 BRWD3 MASTL SLC38A9 PRKAA1 VPS50 BRIP1 RBM22 TBXA2R MPZL3 GON7 EPCIP-AS1 KRIT1
TEAD3 DNAJB4 TVP23B BDP1 LARP1B ZNF45 NADSYN1 ZNF573 NIT1 SFR1 PEG10 AMZ2 LOC100507250 LIAS NHSL1-AS1 YPEL1 RPL15 WDSUB1 LOC344967 CEP290 RAB3GAP2 CLYBL RNF182 CDCA7 LOC100288069
NT5M SLC2A6 H2BC6 ZSCAN30 ZNF180 GCSH ANKHD1 VWA8 HECTD1 DCUN1D1 ZNF282 MTPAP CABYR ZIK1 PLCB4 L3HYPDH SMARCD2 ZNHIT6 UNC119 ATP1A1-AS1 TAF9B RSF1 MIR933 SLC26A2 OXSR1
GALNS CREBL2 CNR1 HLX HDX MIER3 VPS29 ZNF317 POM121C JPX PAFAH1B3 SUGT1P1 STK26 SLCO2A1 ABI2 ACSM5 ZNF234 BCAM RAB40B H4C4 COX20 KRT5 ZNF501 NLRP14 FCSK
NDUFB1 SPICE1 TCEAL3 MIR3960 CHD6 TRIM61 STRBP STK32A PAPLN NINL SLC30A7 OASL PRKCSH TMEM38B RNASE1 PARP4 ZNF471 SPATA4 ZNF619 LYRM2 CFAP410 AAGAB C5orf34 SYNPO2 ANKRD36
IRF2BP1 C4orf36 DOCK2 ASAH2B MSI2 HAS2 DDX23 ATP8A1 OPTN LARGE1 TRAPPC2L MIR548J LRRC4C SLC7A1 GPS2 SAV1 GLI3 SIRT4 RPL23AP53 HSBP1L1 ZNF763 ACP6 SVBP MOSMO MGMT
MIR1181 SHQ1 TMCO4 RPL27A CRCP FAM162B JUN LYPLAL1 EPHX2 FANCF ZNF214 PEX11A ZNF221 ZNF584 CCDC7 FAM171A2 SLIRP-OT1 CRELD1 UCHL3 RRBP1 TRAPPC13 TGFB1 MGRN1 USP51 GALR1
OFD1 POU6F1 GK FAP PIGN RCOR3 AMFR SNORD68 UQCC4 FAS-AS1 FAAP24 PGAP6 CRYBG1 SNORA51 EZH1 PNPT1 HSPA2 ADAMTS1 TIGD7 ZNF398 VPS26A SPIRE1 DBF4B KDSR ZNF653
KIAA1143 DROSHA SBDSP1 COIL LAMA3 TMEM255B ZFP14 EGFEM1P ECE2 ZNF585A E2F5 DNAI3 FABP5 ZNF257 TAF5 RAB23 CHST6 CDC37L1 TEX9 MTRFR PEAK3 PURA PIM3 FXR1 EMP2
SEC11C ZNF334 RPP40 LOC728392 RBFA ZNF84 TESC ZBTB1 SBDS RUNDC3B PHF14 ZNF727 SCNN1B ZBTB8A DHRS4 UBE3C PDXDC2P-NPIPB14P SPTSSB ZFP1 SNORA80B LOC100130950 KIF18B ZNF436 ZNF252P RAB9A
SNRPD2 GBP3 GEMIN8 PGAM1 CYP46A1 PLEKHA8 MED6 PILRB RETREG3 BICDL3P GINM1 PRRG4 TMEM176B BHLHA9 ODF2 TLR2 GOLPH3L LSS MGC72080 NPY5R ELMO1 RBBP7 EIF2AK2 DNLZ MIGA1
HNRNPLL TMEM161B TBX1 IL12A GALR2 ZNF35 GLS2 ZNF226 TRAPPC2 MIR623 CES3 TEAD2 ZNF577 FAM86EP TMEM50B DNAAF1 BIN2 MRPL41 CKAP2L SAMD8 ADAMTSL3 PBK CYFIP1 HMGXB4 BHMT2
IKZF2 HOMER1 ZNF37BP SPATA31G1 SLC44A2 ZNF717 CDCA5 COP1 PARL SAMD10 NPHP1 LOC100270804 XPO7 ZNF816 SF3A1 ORC4 ZNF30 ZNF75A LGMN HDAC1 ATAD2 UBE2L6 AASS LOC728323 ZNF519
KIF26B RETREG1 APOBEC3D EDC3 METTL2B ZNF559 PLLP SMIM19 RSPH4A TBC1D25 SEPTIN7P9 COPG2 LOC339803 FAM86C1P TIMM8A TPR ILDR2 MTPN NCAPD3 EPSTI1 ZNF491 ICAM4 C16orf46 ARID5B PRC1
LNPEP DCLK2 MIR4781 KDELR1 DPY19L1 PARD3 RUSC2 SLC8A1 SMCHD1 KRABD4 BEND6 SRGAP3 IDH3A ANKRD33 LRRC20 ZNF107 SPG7 EFR3A DSC2 PLCL1 MIR301B GIPC2 ZNF222 UCP1 LOC100507501
DMGDH KLF11 BCRP2 LOC440461 ZBP1 MBOAT7 LRRN2 SIK3 CCDC39 IFI30 LGI2 CFAP20DC INTS14 NECTIN3 BTBD8 ZC3HC1 NEIL2 SNORA4 ZNF611 ZNF488 TMEM117 LPAR4 PRXL2A LOC646999 RNF32-DT
OGN ZNF141 SNCAIP APOBEC4 CERT1 LGALS3 RBM26 HDGFL3 BBS4 PSMD10 RPL39L JRK TEC KATNBL1 CDC7 SLC17A5 H19 GPAT3 PAXBP1-AS1 LUZP6 KIF15 TBR1 ZBED4 PSMD14 SSH2
TDRKH RYBP NR4A3 SLC25A51 TMEM140 GNA13 TLR9 ODR4 NRSN2 NUDT9 AFG1L ACVR1B ZNF426 ITGA7 SLC2A3 TRAF4 C17orf58 ZNF614 DENND10 TASP1 ZSCAN23 APOBEC3G SYTL2 CYP4F24P KANK1
DENND10P1 GIT1 ZNF579 FBF1 AQP11 LOC100129518 SSPOP IQCH KBTBD11 MIR155HG ISM1 PCDHAC1 CYB5B LOC645513 DNAJB6 RBM17 SUPT3H ZNF77 FAF1 PXMP2 ZSCAN22 LAS1L PSRC1 ICA1L ZNF468
CASP3 FGFRL1 N4BP2 POLR2J4 TCFL5 ZNF85 ZNF420 LOC100288974 NEK10 CMTR2 G6PD RABL2A DCAF4 FCHO2 IL10RB OIP5 BRWD1 HCG11 CNKSR3 FAM185A FLNA HDIP1 SNX9 LIN7A R3HDM1
HSPH1 PDE10A SERAC1 PRH1-PRR4 LAIR1 LINC00574 FOLH1 RPL23A BMAL2
